# TIR domain binding

Organism: Macaca mulatta
Source: Gene Ontology annotations
Aspect: molecular function
Evidence codes: IEA electronic annotation

Binding to a Toll-Interleukin receptor (TIR) domain of a protein. The TIR domain is an intracellular 200 residue domain that is found in the Toll protein, the interleukin-1 receptor (IL-1R), and MyD88; it contains three highly-conserved regions, and mediates protein-protein interactions between the Toll-like receptors (TLRs) and signal-transduction components.

Genes annotated directly (1):
- MYD88 (MYD88 innate immune signal transduction adaptor): enables, IEA

Identifier: GO:0070976
Synonyms: Toll-Interleukin receptor domain binding
Parent terms: is a protein domain specific binding
